# Cysltr1

Organism: Mus musculus
Source: miEAA, miRTarBase mature

microRNAs (26):
mmu-miR-1199-5p, mmu-miR-134-5p, mmu-miR-1b-5p, mmu-miR-297b-3p, mmu-miR-3073a-3p, mmu-miR-448-3p, mmu-miR-466a-3p, mmu-miR-466b-3p, mmu-miR-466b-5p, mmu-miR-466c-3p, mmu-miR-466c-5p, mmu-miR-466d-3p, mmu-miR-466e-3p, mmu-miR-466l-3p, mmu-miR-466m-3p, mmu-miR-466n-3p, mmu-miR-466o-3p, mmu-miR-466o-5p, mmu-miR-466p-3p, mmu-miR-467g, mmu-miR-669f-3p, mmu-miR-669h-3p, mmu-miR-669i, mmu-miR-669j, mmu-miR-669k-3p,
mmu-miR-669m-3p
